ZNF841 (zinc finger protein 841)
Homo sapiens, DoRothEA, low-confidence levels D and E

Confidence scale: A (highest, curated) to E (lowest, predicted from motifs or co-expression)

Confidence E, positive mode of regulation (437):
ZNF528, DRC2, SENP5, NPIPB4, CCDC66, ODF2, STX16, PHF8, RBM39, CARINH, CDC42SE1, ATP8B2, SLC9A4, TOP3A, RSRC2, ANKRD10, DYNLT2, TMEM161B, TTLL4, PTCD3, LENG8, ZNF276, GRIPAP1, TVP23C, TAF1D,
TAS2R20, DMTF1, TRMT13, FLVCR1, TAS2R14, ARGLU1, SYMPK, ZNF226, BBS1, ZCCHC8, MOSMO, RBM14, TMEM41B, MORC4, ZNF445, NFYA, ANKZF1, ZNF460, RBM25, B3GAT2, AARSD1, POFUT2, EXOSC8, EBLN2, GIMAP5,
CSAD, ZNF529, KIR3DX1, RASEF, ZBTB25, CLEC2B, NBPF9, KATNBL1, TRIM52, MDM4, POGZ, FAR1, HYPK, MAK, ATXN2L, RASSF1, CCNT2, VCPKMT, NBPF15, MAP4K5, ARMCX3, ABCD4, TRIM72, EIF2B5, CATSPER2,
CLK3, ADPGK, DDX55, ZNF121, RPL17, ZNF638, SUPT7L, TMEM212, EMSY, SFI1, PGM3, CCNL1, OGA, TTC17, ZNF700, UBE2G2, UCKL1, PGAP1, YEATS2, PAPPA, NPIPA1, PHF11, POLG2, ZNF525, NAA25,
ZNG1F, IRF9, SCAF4, CEP290, KRI1, GLS, ZNF678, OTUD3, STRADA, USP36, HNRNPDL, INSYN2A, UBA5, ZNF300, ARL5B, CSNK1E, NELFCD, HPS6, NAT9, DDX27, ZNF793, ARL6IP4, ZRSR2, UFM1, NPIPB5,
ZNF26, ZNF283, NADSYN1, ASB3, CHD1, RBM28, MAML1, UBA6, ZNF343, ZNF791, THOC1, AKAP17A, CEMIP, CFAP54, CCDC9, FBXW7, CEP83, PLPP5, S1PR3, ARHGAP17, LIG3, ZNF738, CDK17, VPS53, EPM2AIP1,
RBM4, TMEM120B, SARNP, MIDEAS, NCBP1, DIS3L2, RBM6, GTPBP2, ST7L, PHIP, ZNF91, TRAF5, TMEM39A, RAB1B, DNAJC25, NARF, USP15, RBM10, DAZAP1, ZNF556, MBD1, HSD17B7, H2BC15, OGT, CNTROB,
NOP58, NKTR, NPIPB3, ATRAID, ZNF432, SYVN1, H2BC18, ZFYVE27, FNBP4, CERS5, ZNF506, TCERG1, SLC35D4, ZFC3H1, JMJD7-PLA2G4B, ZNG1E, LRP5L, INTU, OTULIN, BUD23, IL18BP, GDI1, FAM32A, MATR3, RUFY2,
C2CD3, CLASRP, SLC25A37, ZNF410, FUBP1, ZNF814, ANKHD1, PRR4, ZRANB2, DIP2A, DONSON, PNISR, LSM8, SCLY, SPDYE5, FRA10AC1, NUMB, DDX47, ZNF721, ODF2L, ZNF141, UQCRFS1, CELF1, GATAD1, ZNF431,
ZNF493, ZNF83, RINT1, HMBOX1, ATAD3B, ATAD2B, PDE8A, CDRT4, TET2, NAA35, EP400, ZNF207, ZNF44, UBE2V1, KIAA1328, GAN, SRSF7, NUP58, LRRC37A2, SNAP29, RGPD5, SRSF1, ZSWIM6, ZBTB20, GSG1,
RAPGEF6, MON2, SAFB2, PRPF39, SS18L1, GPCPD1, ODR4, ANKRD36, ZNF160, KLF13, NPIPB11, PPT2-EGFL8, ZBTB48, ANGPTL3, PPIL4, NSUN6, PLA2G4B, ZNF548, SRRM1, AGAP6, UHRF2, ARRDC3, ELK4, ARID2, FYRD1,
RRAGA, ZNF708, WDR75, MSTO1, TTLL3, DGKH, CA5A, BICD1, ZNF621, POLR3D, TDG, PLEKHA8, LUC7L3, YTHDC1, ETNK1, HNRNPH1, WDPCP, ZNF780B, ZNF292, LRRK1, TBC1D32, ARK2N, PRPF3, MARK3, ZNF442,
MTF2, HNRNPD, ZC3H11D, SPDYA, MIPOL1, VMP1, IQCB1, PKD2L2, SMN1, MGAT4C, KLC1, HYCC1, PNN, DDX39B, SAG, KSR1, HELB, ALPK1, PAN2, ATXN7, NCOA4, GOLGA8A, ZNF397, MAPK8IP3, ZNF518A,
DNAH17, ATP6V1C2, NAPB, LRCH3, CNOT2, CNOT9, APBB3, ANKRD37, LRIG2, FAS, TRMU, MRNIP, UTP6, GDE1, COG7, FAM219A, ASXL1, CLK1, KDM4C, ANKRD36C, METTL3, WDR73, ARFGAP1, RASA2, HNRNPA3,
SLC37A3, SRSF3, SLC23A1, STX6, HYCC2, P3H1, RPE, CNOT3, FMNL3, SLC71A3P, ZNF587, NECAP1, SETD5, RNF26, ORC4, INVS, TUBE1, TMEM214, PINK1, N4BP2L2, EIF4A1, HACE1, GAK, BTN2A2, RUFY3,
HBG2, DPH7, RNF114, CEP95, COA1, PRPF38A, HEMK1, PCID2, OFD1, EFCAB13, MAN2C1, E2F5, DDHD1, ZNF484, CDK11A, TTC14, SLC30A7, ZNF140, UBAP2, RBM5, RBM14-RBM4, CEP164, PABIR2, STEAP2, TRIM27,
PCF11, CNTNAP1, ZNF274, ALG13, GTPBP1, NDEL1, TRA2A, MED28, CFAP69, CHORDC1, STAT2, U2AF1, EP400P1, SP110, OSBPL2, DHX34, ZNF417, XRCC3, AHI1, RBM19, SPATA6L, TMEM234, TTC39B, RLF, INO80D,
KHDC4, LMBR1L, PAXBP1, SPRY1, PIBF1, NUGGC, RBM12B, SPICE1, CPSF6, ZNF891, NUFIP2, SP140L
